Hemolytic anemia
Homo sapiens, Human Phenotype Ontology gene annotations

A type of anemia caused by premature destruction of red blood cells (hemolysis).

Identifier: HP:0001878
Synonyms: Haemolytic anaemia; Haemolytic anemia; Hemolytic anaemia; Increased hemolysis
Parent terms: is a Anemia due to reduced life span of red cells
Child terms with annotated genes: Autoimmune hemolytic anemia (48); Nonspherocytic hemolytic anemia (11); Microangiopathic hemolytic anemia (15); Episodic hemolytic anemia (3); Congenital hemolytic anemia (8); Fava bean-induced hemolytic anemia (3); Drug-sensitive hemolytic anemia (1); Coombs-positive hemolytic anemia (10); Compensated hemolytic anemia (1); Chronic hemolytic anemia (5); Heinz body anemia (3); Spontaneous hemolytic crises (7); Exercise-induced hemolysis (1); Increased red cell hemolysis by shear stress (1)

Genes with this phenotype in their diseases (99):
- ABCG5 (ATP binding cassette subfamily G member 5): Sitosterolemia (ORPHA:2882, frequent)
- ABCG8 (ATP binding cassette subfamily G member 8): Sitosterolemia (ORPHA:2882, frequent)
- ADAR (adenosine deaminase RNA specific): Aicardi-Goutieres syndrome 6 (OMIM:615010, 3/14)
- AK1 (adenylate kinase 1): hemolytic anemia due to adenylate kinase deficiency (OMIM:612631)
- ALAD (aminolevulinate dehydratase): porphyria due to ALA dehydratase deficiency (OMIM:612740)
- ALDOA (aldolase, fructose-bisphosphate A): Glycogen storage disease due to aldolase A deficiency (ORPHA:57, frequent)
- ANK1 (ankyrin 1): 8p11.2 deletion syndrome (ORPHA:251066, very frequent); hereditary spherocytosis type 1 (OMIM:182900, 14/14)
- ATP11C (ATPase phospholipid transporting 11C (ATP11C blood group)): X-linked congenital hemolytic anemia (OMIM:301015, 1/1)
- ATP7B (ATPase copper transporting beta): Wilson disease (ORPHA:905, frequent); Wilson disease (OMIM:277900)
- BANK1 (B cell scaffold protein with ankyrin repeats 1): Systemic lupus erythematosus (ORPHA:536, occasional)
- BLK (BLK proto-oncogene, Src family tyrosine kinase): Systemic lupus erythematosus (ORPHA:536, occasional)
- BTNL2 (butyrophilin like 2): Sarcoidosis (ORPHA:797, very rare)
- C1GALT1C1 (C1GALT1 specific chaperone 1): hemolytic uremic syndrome, atypical, 8, with rhizomelic short stature (OMIM:301110, 1/2)
- C4A (complement C4A (Chido/Rodgers blood group)): Systemic lupus erythematosus (ORPHA:536, occasional)
- C4B (complement C4B (Chido/Rodgers blood group)): Systemic lupus erythematosus (ORPHA:536, occasional)
- CD40LG (CD40 ligand): hyper-IgM syndrome type 1 (OMIM:308230)
- CD46 (CD46 molecule): HELLP syndrome (ORPHA:244242, very frequent)
- CD59 (CD59 molecule (CD59 blood group)): primary CD59 deficiency (OMIM:612300)
- CDAN1 (codanin 1): anemia, congenital dyserythropoietic, type 1a (OMIM:224120, 1/1)
- CFH (complement factor H): HELLP syndrome (ORPHA:244242, very frequent)
- CFI (complement factor I): HELLP syndrome (ORPHA:244242, very frequent)
- COL4A1 (collagen type IV alpha 1 chain): brain small vessel disease 1 with or without ocular anomalies (OMIM:175780)
- CPOX (coproporphyrinogen oxidase): harderoporphyria (OMIM:618892)
- CR2 (complement C3d receptor 2): Systemic lupus erythematosus (ORPHA:536, occasional)
- CTLA4 (cytotoxic T-lymphocyte associated protein 4): Systemic lupus erythematosus (ORPHA:536, occasional)
- CYBC1 (cytochrome b-245 chaperone 1): granulomatous disease, chronic, autosomal recessive, 5 (OMIM:618935, 1/1)
- DEF6 (DEF6 guanine nucleotide exchange factor): immunodeficiency 87 and autoimmunity (OMIM:619573, 1/3)
- DGKE (diacylglycerol kinase epsilon): immunoglobulin-mediated membranoproliferative glomerulonephritis (OMIM:615008, occasional)
- DNASE1 (deoxyribonuclease 1): Systemic lupus erythematosus (ORPHA:536, occasional); systemic lupus erythematosus (OMIM:152700)
- EPB41 (erythrocyte membrane protein band 4.1): Hereditary elliptocytosis (ORPHA:288, occasional); elliptocytosis 1 (OMIM:611804)
- EPB42 (erythrocyte membrane protein band 4.2): hereditary spherocytosis type 5 (OMIM:612690)
- ETS1 (ETS proto-oncogene 1, transcription factor): Systemic lupus erythematosus (ORPHA:536, occasional)
- FCGR2A (Fc gamma receptor IIa): systemic lupus erythematosus (OMIM:152700)
- FCGR2B (Fc gamma receptor IIb): Systemic lupus erythematosus (ORPHA:536, occasional); systemic lupus erythematosus (OMIM:152700)
- FCGR3B (Fc gamma receptor IIIb): Systemic lupus erythematosus (ORPHA:536, occasional)
- FECH (ferrochelatase): protoporphyria, erythropoietic, 1 (OMIM:177000)
- GALT (galactose-1-phosphate uridylyltransferase): classic galactosemia (OMIM:230400)
- GATA1 (GATA binding protein 1): beta-thalassemia-X-linked thrombocytopenia syndrome (OMIM:314050, frequent); congenital nonspherocytic hemolytic anemia 9 (OMIM:301083, 1/1); Congenital erythropoietic porphyria (ORPHA:79277, occasional)
- GCLC (glutamate-cysteine ligase catalytic subunit): gamma-glutamylcysteine synthetase deficiency (OMIM:230450, 1/1); Glutamate-cysteine ligase deficiency (ORPHA:33574, obligate)
- GNB2 (G protein subunit beta 2): neurodevelopmental disorder with hypotonia and dysmorphic facies (OMIM:619503, 1/12)
- GP1BA (glycoprotein Ib platelet subunit alpha): Bernard-Soulier syndrome, type A2, autosomal dominant (OMIM:153670)
- GSS (glutathione synthetase): congenital nonspherocytic hemolytic anemia 6 (OMIM:231900, 4/4); glutathione synthetase deficiency with 5-oxoprolinuria (OMIM:266130)
- GYPC (glycophorin C (Gerbich blood group)): Hereditary elliptocytosis (ORPHA:288, occasional)
- HBA1 (hemoglobin subunit alpha 1): hemoglobin H disease (OMIM:613978)
- HBA2 (hemoglobin subunit alpha 2): hemoglobin H disease (OMIM:613978)
- HBB (hemoglobin subunit beta): sickle cell disease (OMIM:603903); Sickle cell anemia (ORPHA:232, very frequent)
- HELLPAR (HELLP associated long non-coding RNA): HELLP syndrome (ORPHA:244242, very frequent)
- HGD (homogentisate 1,2-dioxygenase): Alkaptonuria (ORPHA:56, occasional)
- HLA-DRB1 (major histocompatibility complex, class II, DR beta 1): Systemic lupus erythematosus (ORPHA:536, occasional); Sarcoidosis (ORPHA:797, very rare)
- HMOX1 (heme oxygenase 1): heme oxygenase 1 deficiency (OMIM:614034, 1/1); Heme oxygenase-1 deficiency (ORPHA:562509, very frequent)
- IFIH1 (interferon induced with helicase C domain 1): Aicardi-Goutieres syndrome 7 (OMIM:615846, 1/5)
- IGHG1 (immunoglobulin heavy constant gamma 1 (G1m marker)): Systemic lupus erythematosus (ORPHA:536, occasional)
- IL10 (interleukin 10): Systemic lupus erythematosus (ORPHA:536, occasional)
- IL2RA (interleukin 2 receptor subunit alpha): immunodeficiency due to CD25 deficiency (OMIM:606367, 1/1)
- IRAK1 (interleukin 1 receptor associated kinase 1): Systemic lupus erythematosus (ORPHA:536, occasional)
- IRF5 (interferon regulatory factor 5): Systemic lupus erythematosus (ORPHA:536, occasional)
- ITGAM (integrin subunit alpha M): Systemic lupus erythematosus (ORPHA:536, occasional)
- JAZF1 (JAZF zinc finger 1): Systemic lupus erythematosus (ORPHA:536, occasional)
- KCNN4 (potassium calcium-activated channel subfamily N member 4): dehydrated hereditary stomatocytosis 2 (OMIM:616689, 4/4); Dehydrated hereditary stomatocytosis (ORPHA:3202, very frequent)
- KDM6A (lysine demethylase 6A): Kabuki syndrome 1 (OMIM:147920)
- KIAA0319L (KIAA0319 like): Systemic lupus erythematosus (ORPHA:536, occasional)
- KLF1 (KLF transcription factor 1): congenital dyserythropoietic anemia type IVb (OMIM:620969, 2/2); anemia, congenital dyserythropoietic, type IVa (OMIM:613673, 2/3)
- KMT2D (lysine methyltransferase 2D): Kabuki syndrome 1 (OMIM:147920)
- LCAT (lecithin-cholesterol acyltransferase): Norum disease (OMIM:245900)
- MECP2 (methyl-CpG binding protein 2): Systemic lupus erythematosus (ORPHA:536, occasional)
- NBN (nibrin): Nijmegen breakage syndrome (ORPHA:647, very frequent)
- NRAS (NRAS proto-oncogene, GTPase): autoimmune lymphoproliferative syndrome type 4 (OMIM:614470)
- NT5C3A (5'-nucleotidase, cytosolic IIIA): hemolytic anemia due to pyrimidine 5' nucleotidase deficiency (OMIM:266120, 4/4)
- PAN2 (poly(A) specific ribonuclease subunit PAN2): developmental delay with variable cardiac and renal congenital anomalies and dysmorphic facies (OMIM:621384, 1/1)
- PDCD1 (programmed cell death 1): Systemic lupus erythematosus (ORPHA:536, occasional)
- PFKM (phosphofructokinase, muscle): glycogen storage disease VII (OMIM:232800)
- PGK1 (phosphoglycerate kinase 1): Glycogen storage disease due to phosphoglycerate kinase 1 deficiency (ORPHA:713, frequent); glycogen storage disease due to phosphoglycerate kinase 1 deficiency (OMIM:300653, 1/1)
- PGM3 (phosphoglucomutase 3): PGM3-CDG (ORPHA:443811, occasional); immunodeficiency 23 (OMIM:615816, 1/8)
- PIEZO1 (piezo type mechanosensitive ion channel component 1 (Er blood group)): Dehydrated hereditary stomatocytosis (ORPHA:3202, very frequent)
- PIGA (phosphatidylinositol glycan anchor biosynthesis class A): Paroxysmal nocturnal hemoglobinuria (ORPHA:447, very frequent)
- PIGT (phosphatidylinositol glycan anchor biosynthesis class T): Paroxysmal Nocturnal Hemoglobinuria 2 (OMIM:615399, 1/1)
- PTPN22 (protein tyrosine phosphatase non-receptor type 22): Systemic lupus erythematosus (ORPHA:536, occasional)
- PXK (PX domain containing serine/threonine kinase like): Systemic lupus erythematosus (ORPHA:536, occasional)
- RHAG (Rh associated glycoprotein): overhydrated hereditary stomatocytosis (OMIM:185000, 17/17); Rh deficiency syndrome (OMIM:268150); Overhydrated hereditary stomatocytosis (ORPHA:3203, very frequent); 1 more
- RHCE (Rh blood group CcEe antigens): Rh-Null Disease, Amorph Type (OMIM:617970, 1/1); Rh deficiency syndrome (ORPHA:71275, very frequent)
- RHD (Rh blood group D antigen): Rh deficiency syndrome (ORPHA:71275, very frequent)
- RNU7-1 (RNA, U7 small nuclear 1): Aicardi-Goutieres syndrome 9 (OMIM:619487, 1/16)
- SLC2A1 (solute carrier family 2 member 1): childhood onset GLUT1 deficiency syndrome 2 (OMIM:612126, 4/4); Stomatin-Deficient Cryohydrocytosis with Mental Retardation, Seizures, Cataracts, and Massive Hepatosplenomegaly (OMIM:608885, 1/1)
- SLC4A1 (solute carrier family 4 member 1 (Diego blood group)): cryohydrocytosis (OMIM:185020); hereditary spherocytosis type 4 (OMIM:612653, 1/1); southeast Asian ovalocytosis (OMIM:166900); 3 more
- SPP1 (secreted phosphoprotein 1): Systemic lupus erythematosus (ORPHA:536, occasional)
- SPTA1 (spectrin alpha, erythrocytic 1): elliptocytosis 2 (OMIM:130600); Hereditary elliptocytosis (ORPHA:288, occasional); pyropoikilocytosis, hereditary (OMIM:266140); 1 more
- SPTB (spectrin beta, erythrocytic): Hereditary elliptocytosis (ORPHA:288, occasional); hereditary spherocytosis type 2 (OMIM:616649, 2/2)
- STAT4 (signal transducer and activator of transcription 4): Systemic lupus erythematosus (ORPHA:536, occasional)
- TLR7 (toll like receptor 7): Systemic lupus erythematosus (ORPHA:536, occasional)
- TNFAIP3 (TNF alpha induced protein 3): Systemic lupus erythematosus (ORPHA:536, occasional); autoinflammatory syndrome, familial, Behcet-like 1 (OMIM:616744, 1/11)
- TNFSF4 (TNF superfamily member 4): Systemic lupus erythematosus (ORPHA:536, occasional)
- TNIP1 (TNFAIP3 interacting protein 1): Systemic lupus erythematosus (ORPHA:536, occasional)
- TPI1 (triosephosphate isomerase 1): triosephosphate isomerase deficiency (OMIM:615512)
- TPP2 (tripeptidyl peptidase 2): Autoimmune hemolytic anemia-autoimmune thrombocytopenia-primary immunodeficiency syndrome due to TPP2 deficiency (ORPHA:444463, frequent)
- TREX1 (three prime repair exonuclease 1): Systemic lupus erythematosus (ORPHA:536, occasional); systemic lupus erythematosus (OMIM:152700)
- UBE2L3 (ubiquitin conjugating enzyme E2 L3): Systemic lupus erythematosus (ORPHA:536, occasional)
- UROD (uroporphyrinogen decarboxylase): Hepatoerythropoietic porphyria (ORPHA:95159, occasional)
- UROS (uroporphyrinogen III synthase): congenital erythropoietic porphyria (OMIM:263700, 1/2); Congenital erythropoietic porphyria (ORPHA:79277, occasional)
- WAS (WASP actin nucleation promoting factor): Wiskott-Aldrich syndrome (ORPHA:906, frequent)

Genes in whose patients this phenotype was looked for and not seen (1):
- ABCB6 : familial pseudohyperkalemia (OMIM:609153, 0/2)

Further genes annotated to more specific terms (64):
G6PD, STK4, ACP5, CBLB, RAG1, STAT1, RFXANK, FASLG, CASK, TLR8, CIITA, TTC7A, GPX1, PLD4, ZAP70, PKLR, FOXP3, CFB, CFHR1, STAT3, LRBA, DRG1, LCP2, TNFRSF4, ADAMTS13,
IL2RB, RASGRP1, CASP10, PI4KA, SAT1, SLC19A1, IKZF2, THBD, DOCK11, FAS, GSR, C3, TRAC, ADA, HK1, ABCB6, LAT, STIM1, RAG2, ITK, NFKB1, GPI, FOXN1, PSMG2, CD247,
NHEJ1, NLRP1, PRKCD, SOCS1, COPZ1, RFXAP, DCLRE1C, PIK3CG, PNP, GNA14, CFHR3, ARPC5, CD3G, RFX5
